Organism: Homo sapiens
Source: Enrichr library BioPlex 2017
Set type: proteins that physically interact with the named protein or belong to its complex
Resource: http://bioplex.hms.harvard.edu/

Genes (11):
- APOBEC3D (apolipoprotein B mRNA editing enzyme catalytic subunit 3D)
- CDX1 (caudal type homeobox 1)
- ELAVL2 (ELAV like RNA binding protein 2)
- GSPT2 (G1 to S phase transition 2)
- ILF2 (interleukin enhancer binding factor 2)
- NIFK (nucleolar protein interacting with the FHA domain of MKI67)
- PAIP1 (poly(A) binding protein interacting protein 1)
- RACK1 (receptor for activated C kinase 1)
- U2AF2 (U2 small nuclear RNA auxiliary factor 2)
- WDR46 (WD repeat domain 46)
- ZC3H18 (zinc finger CCCH-type containing 18)

Gene set: ZCCHC3
